Organism: Danio rerio
Source: FishEnrichr library GO Biological Process 2018
Set type: genes annotated to a Gene Ontology biological process

Genes (17):
- acot11a (acyl-CoA thioesterase 11a)
- acot11b (acyl-CoA thioesterase 11b)
- acot12 (acyl-CoA thioesterase 12)
- acot16 (acyl-CoA thioesterase 16)
- acot17 (acyl-CoA thioesterase 17)
- acot18 (acyl-CoA thioesterase 18)
- acot19 (acyl-CoA thioesterase 19)
- acot20 (acyl-CoA thioesterase 20)
- acot21 (acyl-CoA thioesterase 21)
- acot22 (acyl-CoA thioesterase 22)
- acot7 (acyl-CoA thioesterase 7)
- acot8 (acyl-CoA thioesterase 8)
- acot9.1 (acyl-CoA thioesterase 9, tandem duplicate 1)
- acsm3 (acyl-CoA synthetase medium chain family member 3)
- dbt (dihydrolipoamide branched chain transacylase E2)
- ggh (gamma-glutamyl hydrolase (conjugase, folylpolygammaglutamyl hydrolase))
- mocos (molybdenum cofactor sulfurase)

Gene set: coenzyme metabolic process (GO:0006732)
